beta7
Homo sapiens, Harmonizome dataset GeneRIF Biological Term Annotations

Set type: biological term
Association: gene-biological term associations from literature-supported statements describing functions of genes
Measurement: association by literature curation

Genes (10):
- PSMB4 (proteasome 20S subunit beta 4)
- ITGB7 (integrin subunit beta 7)
- MAF (MAF bZIP transcription factor)
- CRBN (cereblon)
- AHR (aryl hydrocarbon receptor)
- CCR6 (C-C motif chemokine receptor 6)
- LDLRAP1 (low density lipoprotein receptor adaptor protein 1)
- TNFRSF13B (TNF receptor superfamily member 13B)
- HSPB1 (heat shock protein family B (small) member 1)
- HSPB6 (heat shock protein family B (small) member 6)
